GO term: 2-oxoglutaramate amidase activity
Species: Pseudomonas aeruginosa PAO1
Database: Gene Ontology annotations
Description: Catalysis of the reaction: 2-oxoglutaramate + H2O = 2-oxoglutarate + NH3.
Identifier: GO:0106008
Parent terms: is a omega-amidase activity
Aspect: molecular function
Evidence codes: IBA biological aspect of ancestor

Genes annotated directly (1):
- PA3797 (hypothetical protein): enables, IBA
